# Meier-Gorlin syndrome 2

Organism: Danio rerio
Source: Alliance of Genome Resources disease annotations
Evidence codes: IEA electronic annotation

A Meier-Gorlin syndrome that has material basis in homozygous or compound heterozygous mutation in the ORC4 gene on chromosome 2q23.

Associated genes (1):
- orc4 (origin recognition complex, subunit 4): implicated via orthology, IEA based on ORC4 (Hsa), Orc4 (Dme)

Identifier: DOID:0080513
Synonyms: MGORS2; ORC4-related condition; ORC4-RELATED DISORDERS
Parent terms: is a autosomal recessive disease; is a Meier-Gorlin syndrome
